# heterochromatin formation

Organism: Candidozyma auris
Source: Gene Ontology annotations
Aspect: biological process
Evidence codes: IEA electronic annotation

An epigenetic gene silencing mechanism in which chromatin is compacted into heterochromatin, resulting in a chromatin conformation refractory to transcription. This process starts with heterochromatin nucleation, its spreading, and ends with heterochromatin boundary formation.

Genes annotated directly (3):
- B9J08_000752: acts upstream of or within, IEA
- B9J08_002917: acts upstream of or within, IEA
- B9J08_004747: acts upstream of or within, IEA

Further genes annotated to more specific terms (18):
- B9J08_001173
- B9J08_001346
- B9J08_001349
- B9J08_001693
- B9J08_002059
- B9J08_002072
- B9J08_002224
- B9J08_003368
- B9J08_003426
- B9J08_003645
- B9J08_003876
- B9J08_004234
- B9J08_004585
- B9J08_005059
- B9J08_005368
- HSP90 (Hsp90 family chaperone HSP82)
- RPB2
- RTT109 (H3 histone acetyltransferase RTT109)

Identifier: GO:0031507
Synonyms: chromatin silencing; chromatin-mediated silencing; establishment of heterochromatin architecture; heterochromatin assembly
Parent terms: is a cellular component assembly; is a negative regulation of gene expression, epigenetic; is a heterochromatin organization
Child terms with annotated genes: regulatory ncRNA-mediated heterochromatin formation (5); heterochromatin boundary formation (5); facultative heterochromatin formation (3); constitutive heterochromatin formation (7)
